replication fork arrest
Macaca mulatta, Gene Ontology annotations

Any process that stops, prevents, or reduces the frequency, rate or extent of DNA replication by impeding the progress of the DNA replication fork. Replication fork arrest is one of the 'quality control' processes ensuring that DNA-dependent DNA replication occurs correctly. DNA replication fork arrest during DNA-dependent DNA replication is not known to occur outside of cases where a replication error needs to be prevented or corrected.

Identifier: GO:0043111
Synonyms: negative regulation of DNA replication at replication fork barrier; replication fork blocking; replication fork stalling
Parent terms: is a DNA-templated DNA replication maintenance of fidelity; is a negative regulation of DNA-templated DNA replication
Aspect: biological process
Evidence codes: IBA biological aspect of ancestor

Genes annotated directly (2):
- TIPIN (TIMELESS interacting protein): involved in, IBA
- TIMELESS (timeless circadian regulator): involved in, IBA
